response to amyloid-beta
Gallus gallus, Gene Ontology annotations

Any process that results in a change in state or activity of a cell or an organism (in terms of movement, secretion, enzyme production, gene expression, etc.) as a result of a amyloid-beta stimulus.

Identifier: GO:1904645
Synonyms: response to beta-amyloid
Parent terms: is a response to nitrogen compound; is a response to oxygen-containing compound
Child terms with annotated genes: cellular response to amyloid-beta (16)
Aspect: biological process
Evidence codes: IEA electronic annotation

Genes annotated directly: involved in, IEA (6):
- FYN (FYN proto-oncogene, Src family tyrosine kinase)
- CALCR (calcitonin receptor)
- RAMP3 (receptor activity modifying protein 3)
- MMP2 (matrix metallopeptidase 2)
- MMP9 (matrix metallopeptidase 9)
- CACNA1B (calcium voltage-gated channel subunit alpha1 B)

Further genes annotated to more specific terms (15):
PSEN1 TREM2 IGF1 TLR4 ABCC1 APP ITGA4 CACNA2D1 IGF1R A0A8V0YDX3 CD36 GRM5 EPHA4 NGFR LGMN
